Organism: Drosophila melanogaster
Source: Gene Ontology annotations
Aspect: biological process
Evidence codes: IBA biological aspect of ancestor; IEA electronic annotation; IMP mutant phenotype

Genes annotated directly: involved in, IBA (4):
CycY, otk, otk2, Reck

Genes annotated directly: involved in, IEA (4):
CG11523 CG14505 pont rept

Shown not to apply (1):
- Cby (Chibby): involved in, IMP PMID:22508513

Further genes annotated to more specific terms (96):
aop, Apc, Apc2, apolpp, Axn, Bili, Cdc16, CG12147, CG18467, CG2577, CG6420, CG7094, CG9062, CG9962, CkIalpha, Coop, Cow, CtBP, ctrip, Cul1, dally, dco, Diap1, dlp, Duba,
dx, ebd1, Eip63E, ewg, flw, Gint3, gish, gro, Hipk, hpo, HUWE1, hyd, hyx, IFT43, Kap3, Klp64D, kto, lic, Lmpt, mir-310, mir-311, mir-312, mir-313, mir-315, mir-8,
Mmp2, mts, nej, Nek2, nito, nkd, nmo, nord, Notum, Nulp1, Oseg1, Oseg4, pav, pbl, peg, phyl, Plc21C, Pp1-87B, Pp1alpha-96A, RanBP3, rempA, Rho1, Rnf146, Roc1a, RpS12,
sgg, Sin3A, skd, SkpA, slmb, sona, SoxN, spen, Ssdp, Sulf1, Swim, TER94, Tnks, trbd, tum, tws, Usp12-46, Usp47, Usp8, Wnk, wts

GO term: regulation of canonical Wnt signaling pathway
Any process that modulates the rate, frequency, or extent of the Wnt signaling pathway through beta-catenin, the series of molecular signals initiated by binding of a Wnt protein to a frizzled family receptor on the surface of the target cell, followed by propagation of the signal via beta-catenin, and ending with a change in transcription of target genes.
Identifier: GO:0060828
Synonyms: regulation of canonical Wnt receptor signaling pathway; regulation of canonical Wnt receptor signalling pathway; regulation of canonical Wnt-activated signaling pathway; regulation of Wnt receptor signaling pathway through beta-catenin
Parent terms: is a regulation of Wnt signaling pathway
Regulates: regulates canonical Wnt signaling pathway
Child terms with annotated genes: negative regulation of canonical Wnt signaling pathway (47); positive regulation of canonical Wnt signaling pathway (58)
